Organism: Homo sapiens
Source: Harmonizome dataset HMDB Metabolites of Enzymes
Set type: metabolite
Association: protein-metabolite associations by manual literature curation
Measurement: association by literature curation

Genes (34):
- APOA1 (apolipoprotein A1)
- APOA4 (apolipoprotein A4)
- APOA5 (apolipoprotein A5)
- APOB (apolipoprotein B)
- APOC3 (apolipoprotein C3)
- APOE (apolipoprotein E)
- CD36 (CD36 molecule (CD36 blood group))
- CEL (carboxyl ester lipase)
- CES1 (carboxylesterase 1)
- CETP (cholesteryl ester transfer protein)
- CPT1A (carnitine palmitoyltransferase 1A)
- CPT1B (carnitine palmitoyltransferase 1B)
- CPT2 (carnitine palmitoyltransferase 2)
- DGAT1 (diacylglycerol O-acyltransferase 1)
- DGAT2 (diacylglycerol O-acyltransferase 2)
- LIPA (lipase A, lysosomal acid type)
- LIPC (lipase C, hepatic type)
- LIPE (lipase E, hormone sensitive type)
- LIPF (lipase F, gastric type)
- LIPG (lipase G, endothelial type)
- LPL (lipoprotein lipase)
- MGLL (monoglyceride lipase)
- MOGAT1 (monoacylglycerol O-acyltransferase 1)
- MOGAT2 (monoacylglycerol O-acyltransferase 2)
- MOGAT3 (monoacylglycerol O-acyltransferase 3)
- MTTP (microsomal triglyceride transfer protein)
- P4HB (prolyl 4-hydroxylase subunit beta)
- PLB1 (phospholipase B1)
- PNLIP (pancreatic lipase)
- PNLIPRP1 (pancreatic lipase related protein 1)
- PNLIPRP2 (pancreatic lipase related protein 2 (gene/pseudogene))
- PNPLA3 (patatin like domain 3, 1-acylglycerol-3-phosphate O-acyltransferase)
- PNPLA4 (patatin like domain 4, phospholipase and triacylglycerol lipase)
- SLC27A1 (solute carrier family 27 member 1)

Gene list: TG(22:1(13Z)/22:5(7Z,10Z,13Z,16Z,19Z)/22:6(4Z,7Z,10Z,13Z,16Z,19Z))
Link: http://www.hmdb.ca/metabolites/HMDB51882
